DLX5 (distal-less homeobox 5)
Homo sapiens, ChEA3 tissue library, pancreas

Content: genes co-expressed with the factor in samples of this tissue

Co-expressed genes (300):
SHISA3, PCNAP1, MARK2P12, LDHAL6DP, MTND4P8, EEF1GP7, RP11-72K17.1, RPL31P40, FAT1P1, OR1AA1P, PRELID3BP8, RPL32P35, RP11-767C4.1, RP11-557C9.1, RP11-672A2.7, SOHLH1, RPS17P14, MESTP3, CYP46A4P, RP11-224O19.4, OR10G4, AWAT2, RP11-707G14.8, RP11-478B11.2, MRPL42P6,
RPL36P18, RP11-277J24.1, CTD-2517O10.5, MTND6P17, RP11-72I2.1, OPN1MW2, OR6C65, KB-1562D12.3, RP11-231N9.1, RP11-320N7.1, RHOXF1P2, HAND1, RP13-644M16.2, RPS3P1, RP11-717A5.1, TMEM35A, CTD-2049O17.1, HCRTR2, DEFB135, RP11-151G12.2, RP11-746P2.6, RPS6P7, RP11-781P14.3, RP11-807H22.5, TEX46,
RP11-406H23.5, CTB-20D2.1, RP1-37N7.5, TYRP1, COX6CP3, RPS3AP14, RP11-69M1.1, LUM, RPL39P6, CTD-2540L5.9, C19orf67, RPS3AP15, RP11-235G24.2, IGFBP3, CLIC4P1, NDUFA3P3, FSHR, TMPOP2, CTD-2336H13.1, RP11-62H7.2, CTC-498M16.3, OR10G9, SOSTDC1, SPRR2F, OR13F1,
IL36G, RPL26P3, SMTNL2, RP13-147D17.1, RP11-368J22.2, RPSAP23, CCDC177, RSPO2, SLN, RP11-21M7.2, DCN, B3GNTL1P1, ALX1, ENO3, RP11-379B18.1, ERLEC1P1, PRDM6, RP11-305O4.2, TBX22, NUDT10, GSTA8P, ALOX15, ARL4AP2, RP11-49K24.5, AC117947.1,
RP11-349G13.1, RHOXF1P3, OR7E10P, CHCHD4P3, ATP6V1G1P3, CTB-60B18.23, PTN, RPSAP40, CCDC160, MGARP, MTND5P9, RP11-629F19.1, MAP1LC3P, PURG, APOA5, RNASEH1P1, RBMX2P1, RP4-799G3.1, ANGPTL6, CCDC3, SERTM2, PROK1, KB-1592A4.16, ZCCHC12, NREP,
RP4-612C19.2, RP11-540D14.8, TPPP2, AC021876.4, ZMYND19P1, OR5A1, CTD-2375G15.1, PLAC1, AP005242.1, RNASEH1P2, WASF1, RPL7AP3, SLC5A12, AC023271.1, CTC-260E6.9, PRAC1, RPS7P12, OPN1MW, CH507-42P11.1, TCF21, ADRB3, RP4-687K1.2, CFHR5, PMEL, PCNPP3,
ELAVL1, RP11-434D2.11, RP11-60E8.4, RP11-296O14.2, TNNI1, RP11-50I19.1, DNAAF2, OLFML1, TNNT1, TMEM98, LDHA, GPR20, ZFHX4, TMEM237, AP000866.1, CTSV, PLPP7, SMIM17, HDAC2, ART5, TPI1, CA14, RP11-84A14.6, ZIC3, BAMBI,
RP3-405J10.5, BST2, RAB34, RCN2, RP11-548K12.2, EPHA7, RARRES2P1, DOK4, C20orf96, PITX2, ATP6V1G2, PRPSAP2, DCPH1, RP11-144C15.2, FSD1, SPSB4, NIPSNAP1, RP11-299J3.6, RP11-834C11.12, CASTOR1, RP13-347D8.7, RP11-78F17.3, CSDC2, EXTL2, PPP4C,
PCDH11X, MTMR8, MCRIP2P1, CCDC106, RP11-576C12.1, FGF11, GPC3, RP11-486G15.1, PHB1P13, RAD54B, VSIG10L, IGSF23, TMSB15A, GGH, ISYNA1, RPL7AP65, CRABP1, ZNF232, RP11-626I20.1, RP11-181D18.4, CYP4X1, COL23A1, TEX55, CCKBR, CSTF2,
NHERF1, AC009133.22, KDELR3, MLLT11, MFAP2, KPNA2, TMEM88, MYOZ3, SLC25A43, TRPC5OS, CPAP, HDHD5, CKAP2L, RP11-692N5.2, BHMT, P3H4, MDK, PGAM1, RPSAP74, BEND7P1, ACTG1P10, AKR7A2P1, TMEM200B, CRABP2, RP11-673D15.7,
TSGA10IP, TIMCC, PRCP, CRYM, RP11-662B19.1, CTD-2265D6.2, NAT2, GALK1, RP11-747H12.5, FSCN1, RP11-667M19.9, RP11-261B23.2, UBE2E2, TMEFF1, SHMT1, ANP32A, AADAT, PPEF1, C19orf12, SERBP1P6, ATAD5, MORF4L2, DCUN1D5, RP11-545M17.2, RP11-304C12.4,
RP11-73B8.2, KIF22, ZIC2, MGME1, FARSA, SETP12, ARPC2, FBLN1, AC007560.1, KLHL4, RP11-163G10.4, SPDL1, HSPD1P9, NME4, HM13, AC111200.7, CFAP20DC, ADAM18, SMC2, FBXL21P, WDHD1, RCOR2, SLC7A3, GPC2, RP4-635A23.4
